GO term: positive regulation of mitotic cell cycle, embryonic
Species: Bos taurus
Database: Gene Ontology annotations
Description: Any process that activates or increases the frequency, rate or extent of progression through the embryonic mitotic cell cycle.
Identifier: GO:0045977
Synonyms: positive regulation of embryonic mitotic cell cycle; positive regulation of embryonic mitotic cell cycle progression; positive regulation of progression through embryonic mitotic cell cycle; up regulation of mitotic cell cycle, embryonic; up-regulation of mitotic cell cycle, embryonic; upregulation of mitotic cell cycle, embryonic
Parent terms: is a regulation of mitotic cell cycle, embryonic; is a positive regulation of mitotic cell cycle
Regulates: positively regulates mitotic cell cycle, embryonic
Aspect: biological process
Evidence codes: IEA electronic annotation

Genes annotated directly (1):
- HES1 (hes family bHLH transcription factor 1): involved in, IEA
